# transcription coregulator binding

Organism: Xenopus laevis
Source: Gene Ontology annotations
Aspect: molecular function
Evidence codes: IEA electronic annotation; IPI physical interaction

Binding to a transcription coregulator, a protein involved in regulation of transcription via protein-protein interactions with transcription factors and other transcription regulatory proteins. Cofactors do not bind DNA directly, but rather mediate protein-protein interactions between regulatory transcription factors and the basal transcription machinery.

Genes annotated directly (5):
- lhx3.L (LIM homeobox 3 L homeolog): enables, IPI with UniProtKB:P70060 PMID:12874135; IPI with rlim.S PMID:12874135; IEA
- lhx5.S (LIM homeobox 5 S homeolog): enables, IPI with UniProtKB:P70060 PMID:12874135; IPI with rlim.S PMID:12874135; IEA
- rlim.S (ring finger protein, LIM domain interacting S homeolog): enables, IPI with UniProtKB:P70060 PMID:12874135
- hesx1.L (HESX homeobox 1 L homeolog): enables, IPI with zyx.S PMID:18297730
- lhx1.L (LIM homeobox 1 L homeolog): enables, IPI with UniProtKB:P70060 PMID:12874135; IPI with rlim.S PMID:12874135; IEA

Genes annotated directly: enables, IEA (5):
lhx4.S lhx1.S lhx3.S lhx5.L lhx4.L

Identifier: GO:0001221
Parent terms: is a transcription factor binding
